Organism: Xenopus laevis
Source: Gene Ontology annotations
Aspect: molecular function
Evidence codes: IEA electronic annotation

Genes annotated directly (3):
- lig1.L: enables, IEA
- lig3.L: enables, IEA
- lig4.L: enables, IEA

GO term: DNA ligase (ATP) activity
Catalysis of the reaction: ATP + deoxyribonucleotide(n) + deoxyribonucleotide(m) = AMP + diphosphate + deoxyribonucleotide(n+m).
Identifier: GO:0003910
Parent terms: is a DNA ligase activity
